Organism: Homo sapiens
Source: Enrichr library PFOCR Pathways 2023
Set type: genes read from a pathway figure of a published paper
Resource: https://pfocr.wikipathways.org/

Genes (11):
- CYP17A1 (cytochrome P450 family 17 subfamily A member 1)
- CYP19A1 (cytochrome P450 family 19 subfamily A member 1)
- CYP21A1
- CYP21A2 (cytochrome P450 family 21 subfamily A member 2)
- HSD17B1 (hydroxysteroid 17-beta dehydrogenase 1)
- HSD17B2 (hydroxysteroid 17-beta dehydrogenase 2)
- HSD3B1 (hydroxy-delta-5-steroid dehydrogenase, 3 beta- and steroid delta-isomerase 1)
- HSD3B2 (hydroxy-delta-5-steroid dehydrogenase, 3 beta- and steroid delta-isomerase 2)
- POR (cytochrome p450 oxidoreductase)
- SRD5A2 (steroid 5 alpha-reductase 2)
- STAR (steroidogenic acute regulatory protein)

Gene list: PMC6770025 F1
Study: PMC6770025
